Organism: Mus musculus
Source: Alliance of Genome Resources disease annotations
Evidence codes: IEA electronic annotation

Associated genes (9):
- Park7: implicated via orthology, IEA based on DJ-1α (Dme), dj-1β (Dme)
- Psen2 (presenilin 2): implicated via orthology, IEA based on Psn (Dme)
- Fcho2 (FCH domain only 2): implicated via orthology, IEA based on Sgip1 (Dme)
- Fcho1 (FCH domain only 1): implicated via orthology, IEA based on Sgip1 (Dme)
- Synj2 (synaptojanin 2): implicated via orthology, IEA based on unc-26 (Cel)
- Synj1 (synaptojanin 1): implicated via orthology, IEA based on unc-26 (Cel)
- Pink1 (PTEN induced putative kinase 1): implicated via orthology, IEA based on Pink1 (Dme), pink1 (Dre)
- Psen1 (presenilin 1): implicated via orthology, IEA based on Psn (Dme)
- Sgip1 (SH3-domain GRB2-like (endophilin) interacting protein 1): implicated via orthology, IEA based on Sgip1 (Dme)

Further genes annotated to more specific terms (16):
- Atp13a2 (ATPase type 13A2)
- Atp13a3 (ATPase type 13A3)
- Atp13a4 (ATPase type 13A4)
- Atp13a5 (ATPase type 13A5)
- Dnajc6 (DnaJ heat shock protein family (Hsp40) member C6)
- Fbxo7 (F-box protein 7)
- Gak (cyclin G associated kinase)
- Mfn1 (mitofusin 1)
- Mfn2 (mitofusin 2)
- Mtfp1 (mitochondrial fission process 1)
- Mul1 (mitochondrial ubiquitin ligase activator of NFKB 1)
- Prkn (parkin RBR E3 ubiquitin protein ligase)
- Ptpa (protein phosphatase 2 protein activator)
- Rab39b (RAB39B, member RAS oncogene family)
- Vps13a (vacuolar protein sorting 13A)
- Vps13c (vacuolar protein sorting 13C)

Disease: early-onset Parkinson's disease
A Parkinson's disease characterized by onset of motor symptoms earlier than typically seen, usually prior to 50 years of age.
Identifier: DOID:0060894
Synonyms: early-onset Parkinson disease; young-onset Parkinson disease
Parent terms: is a Parkinson's disease
Child terms with annotated genes: Parkinson's disease 2 (2); Parkinson's disease 6 (5); Parkinson's disease 7 (1); Parkinson's disease 15 (1); Kufor-Rakeb syndrome (4); Parkinson's disease 19A (2); juvenile-onset Parkinson's disease (4); Parkinson's disease 23 (2); Parkinson's disease 20 (1); Parkinson's disease 25 (1); Waisman syndrome (1)
